Relations of Homo sapiens RPH3AL in MSigDB transcription factor motif sets, through Pathway Commons

RPH3AL has its expression controlled by HSF1; HSF2; TEAD1.